# negative regulation of transcription by RNA polymerase II

Organism: Candida parapsilosis CDC317
Source: Gene Ontology annotations
Aspect: biological process
Evidence codes: IEA electronic annotation

Any process that stops, prevents, or reduces the frequency, rate or extent of transcription mediated by RNA polymerase II.

Genes annotated directly: acts upstream of or within, IEA (13):
SWI4, CKB2, HST3, CYR1, CPAR2_601900, HRK1, CKA1, TPK2, TRA1, CPAR2_404840, SHA3, GPA2, CMK2

Identifier: GO:0000122
Synonyms: down regulation of transcription from RNA polymerase II promoter; down-regulation of transcription from RNA polymerase II promoter; downregulation of transcription from RNA polymerase II promoter; inhibition of transcription from RNA polymerase II promoter; negative regulation of transcription from Pol II promoter; negative regulation of transcription from RNA polymerase II promoter
Parent terms: is a regulation of transcription by RNA polymerase II; is a negative regulation of DNA-templated transcription
Regulates: negatively regulates transcription by RNA polymerase II
